Organism: Drosophila melanogaster
Source: Alliance of Genome Resources disease annotations
Evidence codes: IEA electronic annotation

Associated genes (4):
- Hey (Hairy/E(spl)-related with YRPW motif): implicated via orthology, IEA based on Hey2 (Mmu)
- Su(H) (Suppressor of Hairless): implicated via orthology, IEA based on Rbpj (Mmu)
- Egfr (Epidermal growth factor receptor): implicated via orthology, IEA based on Egfr (Mmu)
- Nos (Nitric oxide synthase): implicated via orthology, IEA based on Nos3 (Mmu)

Further genes annotated to more specific terms (141):
5-HT2B, Acer, Act57B, Act88F, Ance, Ance-2, Ance-3, Ance-4, Ance-5, Ant2, Atg6, bt, Ca-alpha1D, Ca-beta, CalpA, CalpB, Cam, CanA-14F, CanA1, Ccn, CG10903, CG11035, CG13018, CG13950, CG14740,
CG18528, CG31715, CG32281, CG3764, CG3803, CG3862, CG42376, CG7423, CG8545, cher, Cirl, CLIP-190, Corin, COX6B, csw, CtsL1, CtsL4, Cyp303a1, Cyp304a1, Cyp305a1, Cyp4d8, Cyt-b5-r, Dad, Dcp-1, Decay,
Dip-C, dlg1, Drice, Egm, eIF4H1, eIF4H2, Eno, Fhos, flr, fz3, Ho, Hr96, Hsp60A, Hsp60B, Hsp60C, Hsp60D, hth, InR, jar, Jarid2, jp, kdn, Lam, LamC, Lamp1,
LIMK1, Lztr1, Mhc, Mlc-c, Mlc1, Mlc2, Mlp84B, MnM, N, ND-49, ND-49L, ND-B14.5A, ND-B14.5AL, nec, NFAT, Nsun5, Octbeta2R, Octbeta3R, Orai, phtm, pnr, Pp2B-14D, Ptp61F, Ras85D, RfC3,
RfC4, RNaseZ, Scox, SdhD, Sec10, sesB, shu, SNF4Agamma, Snmp1, Snmp2, Sp1, Spn27A, Spn28B, Spn28Da, Spn28Db, Spn28F, Spn31A, Spn38F, Spn42Dd, Spn43Aa, Spn47C, Spn53F, Spn55B, Spn88Ea, Spn88Eb,
spo, spok, sqh, sr, Src42A, ss, Stim, sxc, Tak1, Takl1, Timp, Tm1, Tm2, up, Vinc, wupA

Disease: aortic valve disease
A heart valve disease that is located in the aortic valve.
Identifier: DOID:62
Synonyms: aortic heart disease; aortic valve disorder; aortic valvular heart disease; aortic valvular heart disorder
Parent terms: is a heart valve disease; is a aortic disease
Child terms with annotated genes: bicuspid aortic valve disease (6); aortic valve stenosis (136); aortic valve insufficiency (1)
